# HARA

Organism: Homo sapiens
Source: Harmonizome dataset COSMIC Cell Line Gene Mutation Profiles
Set type: cell line
Association: gene-cell line associations by mutation of gene in cell line
Measurement: gene mutation by data aggregation

cell line derived from lung (Cancer Cell Line Encyclopedia)

Genes (1107):
A2M, ABCA12, ABCA13, ABCA7, ABCC9, ABCD2, ABHD14A, ABL1, ACAD10, ACADS, ACCSL, ACOXL, ACSF3, ACSM5, ACTL6B, ACTL9, ACTN2, ACTRT1, ADAM11, ADAM18, ADAM30, ADAMTS12, ADAMTS13, ADAMTS2, ADAMTS5,
ADAMTS7, ADAMTSL2, ADAMTSL3, ADCK2, ADCY1, ADGB, ADGRB2, ADGRD1, ADGRD2, ADGRG1, ADGRL4, ADGRV1, ADH7, ADSS2, AGBL2, AGL, AHCTF1, AHNAK2, AIFM3, AK5, AKAP8, AKR1B15, ALDH1L2, ALDH3B2, ALDH8A1,
ALDOA, ALG13, ALKBH3, ALPK1, ALPK3, ALX4, AMBP, ANAPC5, ANK1, ANK3, ANKRD11, ANKRD27, ANKRD28, ANKRD36C, ANKRD44, ANKRD52, ANKRD62, ANKS1B, ANKS3, ANLN, ANO2, ANO8, AP1G1, AP3B1, APBB1,
APBB2, APLNR, APOB, AQR, ARAP3, ARHGEF26, ARHGEF40, ARMC2, ARMC8, ASCC3, ASIC3, ATAD5, ATF6, ATF7IP2, ATM, ATP11A, ATP2B4, ATP8A1, ATRN, AUTS2, BAHCC1, BAZ2B, BBS12, BBS9, BCAR3,
BCCIP, BCKDHA, BCL6, BEND5, BICDL2, BICRAL, BIRC6, BLTP3B, BMP4, BMPER, BPIFC, BPTF, BRAT1, BRD10, BRDT, BRWD1, BSND, BTBD8, C1GALT1, C3, C6, CA6, CABIN1, CACNA1B, CACNA1C,
CACNA1F, CACNA1G, CACNA1H, CACNB2, CAMSAP2, CAMTA1, CAPN15, CAPNS2, CARNS1, CASP14, CASQ2, CASS4, CATSPERG, CC2D1B, CCDC146, CCDC159, CCDC175, CCDC39, CCDC42, CCDC60, CCDC87, CCDC9, CCNJL, CD101, CD180,
CD248, CD33, CD5L, CD96, CDCA7L, CDH1, CDH10, CDH12, CDH26, CDHR1, CDK14, CDK5RAP2, CDKN2A, CEACAM5, CEBPB, CEP112, CEP350, CEPT1, CFAP52, CFAP74, CH25H, CHAF1B, CHD3, CHD9, CHML,
CHMP1B, CHRM1, CHST1, CHST12, CHST15, CLCA4, CLEC4G, CLIP1, CLN6, CMYA5, CNGA3, CNOT12, CNTN2, CNTNAP4, CNTNAP5, COBLL1, COL11A1, COL12A1, COL15A1, COL17A1, COL18A1, COL19A1, COL1A2, COL21A1, COL22A1,
COL24A1, COL25A1, COL4A3, COL8A1, COL9A1, COQ10B, CPNE2, CPZ, CR1L, CRAMP1, CRB1, CRB2, CREBBP, CREM, CRHR2, CRIM1, CRIP3, CRIPAK, CRYGS, CSMD2, CSMD3, CSTF2T, CTTNBP2, CUL2, CUL4B,
CUX2, CXCR5, CYP11B1, CYP46A1, CYP4A11, CYP4F8, CYP7B1, CYTH2, DAPK1, DAXX, DCAF6, DCST1, DDX12P, DENND1B, DENND1C, DENND2A, DERL1, DHX16, DHX40, DIS3, DKK1, DLC1, DMBT1, DMBX1, DMRTA1,
DMXL2, DNAAF2, DNAH1, DNAH14, DNAH6, DNAH7, DNAI3, DNAJC7, DNASE1L2, DNMT1, DOCK10, DOP1B, DOT1L, DPYSL2, DROSHA, DST, DTHD1, DTNA, DUOXA2, DUSP29, DYRK3, E2F8, EDEM2, EDEM3, EDNRB,
EEF2K, EFCAB8, EFR3B, EHD4, EIF4B, EIF4G3, ELMO1, EML3, EMP3, ENG, ENPP1, ENTREP1, EPB41L3, EPB42, EPHA1, EPHA2, EPN3, ERAP2, ERCC4, ERCC6L, ERMAP, ERVFRD-1, ESPL1, ESPNL, ESYT3,
EXOC5, EXOSC10, F13B, F9, FAM114A1, FAM135B, FAM180B, FAM184B, FAM78A, FAM90A1, FASN, FASTKD5, FAT3, FBLN2, FBN1, FBN2, FBXL13, FBXO40, FBXW10, FBXW9, FCAR, FCGBP, FCGR3A, FCHO1, FCRL3,
FCRLA, FERMT1, FES, FGD5, FGF13, FGF21, FIGN, FIGNL1, FKBPL, FLG, FLRT2, FLT1, FMO1, FMO6P, FOXC2, FRAS1, FREM3, FRG1BP, FRZB, FSCB, FXR1, FZD1, FZD10, FZD9, GABRA1,
GABRA4, GABRA6, GABRR1, GALM, GALNT8, GANC, GARIN1B, GATAD1, GBE1, GBP2, GCNT2, GDAP1, GDF5, GEMIN5, GIGYF2, GIPR, GJA4, GJB1, GJB4, GJD4, GLDN, GLTP, GLYATL1, GNE, GNL2,
GNPTAB, GOLGA6A, GOLGA6L2, GOLGA8H, GPALPP1, GPATCH1, GPR155, GPR158, GPR176, GPR183, GPR37, GPR37L1, GPR65, GPT, GPX4, GPX6, GRIA2, GRID1, GRM5, GRM8, GRXCR1, GSN, GSPT2, GTPBP4, GTSF1L,
GUCY1A2, GZMH, H2AC16, H3-3B, H3C11, H3C2, HAS3, HBB, HCRTR1, HECTD2, HECW1, HERC3, HFM1, HLA-C, HLA-DMB, HLA-DPB1, HLCS, HOXA10, HOXB3, HOXC11, HRNR, HSP90AA1, HSPA5, HSPG2, HTR7,
HYCC1, HYDIN, IFT172, IGF2R, IGSF3, IK, IL12RB1, IL18, INF2, ING1, INHBC, INPPL1, IQCK, IQUB, IRAG1, IRF9, ITGAD, ITGB3, ITK, ITPR1, ITPR2, IZUMO4, JAK2, JAKMIP3, JMJD1C,
JMJD7-PLA2G4B, JPH3, KASH5, KATNIP, KBTBD12, KBTBD8, KCNB2, KCNH2, KCNH7, KCNJ12, KCNJ3, KCNU1, KCTD8, KDM5A, KDM5B, KDM5D, KHDRBS2, KHSRP, KIAA1755, KIF19, KIF21A, KIF21B, KIF22, KIF2B, KIF6,
KLHDC1, KLHL28, KLHL30, KMT2C, KPNA5, KRT15, KRT19, KRT32, KRT34, KRT40, KRTAP10-2, KRTAP5-10, KRTAP5-2, KRTAP9-9, KSR2, KTN1, LALBA, LAMA1, LCN15, LCP1, LCT, LEPR, LILRA6, LILRB2, LIMK2,
LIN28A, LIN9, LINC00207, LMAN1, LMTK1, LOXL1, LPCAT3, LPIN1, LRAT, LRFN5, LRIT2, LRP2, LRP2BP, LRP5, LRRC34, LRRC36, LRRC37A, LRRIQ3, LRRK2, LRRTM3, LTBP1, LTBR, LZTR1, M6PR, MAB21L1,
MAGEA3, MAGEB10, MAGEB3, MAGEC1, MAGI3, MAMDC2, MAN2A1, MAP3K13, MAP3K5, MAP4K4, MAP7, MAP7D3, MAPK6, MAST4, MATN3, MBD5, MBTPS1, MCOLN1, MDGA2, MDM4, MDN1, MED12L, MEGF6, MEMO1P1, METTL15,
METTL5, MGAT3, MICB, MINDY3, MIXL1, MKRN3, MKX, MLKL, MLLT11, MLX, MLXIPL, MN1, MNS1, MOG, MORC1, MPO, MPZL1, MRPL22, MS4A10, MSLN, MTBP, MTCL1, MTG2, MTMR10, MTRR,
MUC12, MUC16, MUC17, MUC19, MUC2, MUC4, MUC6, MUCL1, MUSK, MVD, MYBL1, MYBPC1, MYCBP2, MYF5, MYH1, MYH2, MYH6, MYH7B, MYL11, MYL2, MYLK, MYO10, MYO18B, MYO3B, MYO5A,
MYO5B, MYO7A, NAA25, NAALADL1, NAMPTP1, NAP1L5, NAV3, NBAS, NBPF9, NCOA2, NDRG4, NDUFB10, NDUFV2, NECTIN3, NEFH, NEGR1, NELFB, NEUROD1, NFKB1, NHLRC2, NIBAN3, NID1, NINL, NLRC3, NLRP3,
NLRP4, NOBOX, NOL6, NOS1, NOTCH2, NOTCH2NLA, NPAT, NPC1L1, NPHP1, NPHP4, NPLOC4, NR0B1, NRAP, NRCAM, NRG1, NRIP1, NRXN1, NRXN3, NSD3, NSUN6, NUCLEOLIN, NUDT12, NUDT16L1, NUP188, NUP42,
NUP93, NUTM2F, NUTM2G, NWD2, OBSCN, OGFR, OOEP, OR10S1, OR12D2, OR14C36, OR14I1, OR1F1, OR2M7, OR2T1, OR2T27, OR2T33, OR2T34, OR2T6, OR2W3, OR4A13P, OR4C16, OR4C46, OR4C5, OR4C6, OR4D5,
OR4N4, OR51F1, OR51F2, OR51G2, OR56B4, OR5B21, OR5D14, OR5M8, OR5T2, OR7A2P, OR8K1, OR9G4, ORM1, OSGIN1, OTOL1, OVOL2, P3H4, PACS1, PADI2, PAEP, PAK2, PALD1, PAPPA, PAPPA2, PARP14,
PCDH11Y, PCDHB13, PCDHB7, PCDHGB7, PCLO, PCP4, PCSK5, PDCD4, PDCD7, PDE4DIP, PDE6C, PDILT, PDP1, PDXK, PDZD2, PDZRN3, PEF1, PEX13, PFKFB3, PFKP, PGAM4, PHLPP2, PHOSPHO1, PI4KA, PIK3AP1,
PIK3CD, PJVK, PKD1L3, PKDREJ, PKHD1L1, PLAC9, PLB1, PLCB1, PLCB4, PLCE1, PLCH1, PLIN5, PLXNA2, PNLIPRP1, PODXL2, POGZ, POM121C, POSTN, POTEC, POU2F2, PPFIA3, PPM1M, PPP3CA, PPP6R1, PRDM9,
PRELID3B, PRICKLE2, PRKCB, PRKCG, PRKN, PRMT6, PRORP, PRPF6, PRRC2A, PRRC2C, PRRG2, PRSS1, PSG2, PSG3, PSMG3, PTPN13, PTPRD, PTPRZ1, PVRIG, PXDN, PXDNL, PYHIN1, PZP, QRFPR, R3HCC1,
RAB22A, RAB36, RAB3GAP2, RAB40B, RAB8B, RABGAP1L, RAD51AP2, RAD54L2, RAG2, RAPGEF1, RAPSN, RASSF2, RB1CC1, RBKS, RCAN3, RECQL, RELN, REPIN1, RET, RFTN1, RFX6, RHBDL1, RHOBTB1, RHOBTB2, RICTOR,
RIF1, RIMS1, RIPOR2, RNASEL, RNF2, RNF216, RNMT, ROBO4, ROCK2, ROPN1, ROR2, ROS1, RP1, RP1L1, RPL26, RPLP1, RPRD2, RPTN, RREB1, RSPH6A, RUBCN, RXRG, RXYLT1, RYR3, SACS,
SAGE1, SALL1, SALL2, SALL4, SAMD11, SANBR, SATL1, SCAMP2, SCN11A, SCN1A, SCN2A, SCN3A, SCN4A, SCN5A, SCN7A, SDAD1, SDC3, SEC14L5, SEC16A, SEC16B, SELL, SEMA3A, SEMA4B, SEPTIN4, SERPINA1,
SERPINA12, SETBP1, SETDB1, SETX, SF1, SFMBT2, SFRP4, SFTPD, SGIP1, SH3BP4, SH3GL3, SH3TC1, SHANK1, SHROOM2, SIGLEC12, SIGLEC9, SKI, SLC17A8, SLC18A1, SLC18A2, SLC19A2, SLC22A6, SLC24A1, SLC24A5, SLC25A4,
SLC25A42, SLC26A3, SLC27A4, SLC2A14, SLC34A1, SLC35F5, SLC36A3, SLC5A2, SLC5A7, SLC7A14, SLC8A1, SLC8A3, SLCO6A1, SLFN11, SLITRK2, SMAD3, SMARCAL1, SMC1B, SMPD3, SNCA, SNED1, SNRPN, SNW1, SOBP, SP110,
SP9, SPAG16, SPATA18, SPATA8, SPEF2, SPICE1, SPO11, SPRR2F, SPTA1, SPTBN2, SRBD1, SRCAP, SREK1, SRRM1, SSBP4, SSH1, ST3GAL3, STMN3, STON1, STON1-GTF2A1L, STXBP5L, STYXL2, SULT1C3, SVIL, SVOPL,
SYCE1, SYCN, SYNE1, SYNE3, SYNM, SYTL3, TAF1B, TAF4B, TAFA1, TANGO2, TAS2R1, TBC1D10A, TBC1D22A, TBCD, TBL2, TCERG1, TCN2, TDG, TDRD6, TEAD2, TENM1, TESPA1, TEX9, TFDP3, THEM5,
THSD7B, TIAM2, TIGD5, TJAP1, TLN2, TLR5, TLX3, TMC2, TMEM117, TMEM130, TMEM132B, TMEM132C, TMEM39A, TMEM87B, TMPRSS7, TNFAIP6, TNFRSF12A, TNNI3K, TNPO2, TNRC6B, TNXB, TOGARAM2, TOMM40, TOP3A, TOPBP1,
TOX3, TP53, TPSAB1, TPTE, TRAFD1, TRAP1, TRAPPC10, TRDN, TREH, TRIM16, TRIM24, TRIM36, TRIM48, TRIM51, TRIOBP, TRMT10B, TRMT11, TRPM1, TRPV3, TRRAP, TSGA10, TSKU, TTBK1, TTC21A, TTLL7,
TTN, TUT1, TXNDC17, TXNDC2, TYK2, UBA2, UBAP2, UBC, UBQLN3, UBR4, UCHL5, UCP2, UGT2A1, UGT2B7, UGT3A2, UMPS, UNC45A, UNC45B, UNC5B, UNC5C, UNC79, UNC80, UPF2, URB2, USH2A,
USP24, USP36, USP42, USP49, USP54, UTRN, UTY, VCL, VEGFD, VIPR2, VIT, VWA2, VWDE, WAS, WASHC5, WASL, WDR35, WDR64, WDR76, WDR82, WDR91, WEE2, WNT3, WWOX, XCL1,
XIRP2, XKR6, XRCC5, YIF1A, YLPM1, YY2, ZBBX, ZBTB7A, ZC4H2, ZCCHC14, ZDHHC16, ZDHHC20, ZEB1, ZFAT, ZFC3H1, ZFHX2, ZFHX4, ZFPM2, ZGPAT, ZHX2, ZIM3, ZNF142, ZNF208, ZNF221, ZNF250,
ZNF337, ZNF33A, ZNF416, ZNF418, ZNF429, ZNF45, ZNF483, ZNF512, ZNF517, ZNF521, ZNF556, ZNF629, ZNF638, ZNF678, ZNF682, ZNF705G, ZNF709, ZNF716, ZNF721, ZNF729, ZNF764, ZNF777, ZNF778, ZNF791, ZNF804B,
ZNF827, ZNF862, ZNF878, ZNF891, ZNRF3, ZSWIM3, ZYX
